Organism: Homo sapiens
Source: miEAA, miRPathDB GO Biological process mature

microRNAs (5):
hsa-miR-1179 hsa-miR-21-5p hsa-miR-3191-5p hsa-miR-410-3p hsa-miR-494-3p

microRNA set: cellular response to arsenic-containing substance
